# voltage-gated calcium channel activity (GO:0005245)

Organism: Mus musculus
Source: miEAA, GO Annotations indirect mature

microRNAs (66):
mmu-miR-466m-5p mmu-miR-466n-5p mmu-miR-181a-5p mmu-miR-301b-3p mmu-miR-16-5p mmu-miR-712-5p mmu-miR-425-5p mmu-miR-322-5p mmu-miR-669f-3p mmu-miR-298-5p mmu-miR-669m-5p mmu-miR-466d-5p mmu-miR-153-3p mmu-miR-410-3p mmu-miR-5127 mmu-miR-1896 mmu-miR-3094-5p mmu-miR-541-5p mmu-miR-30e-5p mmu-miR-136-5p mmu-miR-344d-3p mmu-miR-883a-5p mmu-miR-362-5p mmu-miR-3064-5p mmu-miR-150-5p
mmu-miR-223-3p mmu-miR-466k mmu-miR-1981-5p mmu-miR-1971 mmu-miR-205-5p mmu-miR-339-3p mmu-miR-344e-3p mmu-miR-324-3p mmu-miR-466l-5p mmu-miR-214-3p mmu-miR-343 mmu-miR-3110-5p mmu-miR-758-3p mmu-miR-17-5p mmu-miR-466h-5p mmu-miR-3473b mmu-miR-497a-5p mmu-miR-129-1-3p mmu-miR-466l-3p mmu-miR-190a-5p mmu-miR-5125 mmu-miR-3071-5p mmu-miR-195a-5p mmu-miR-1190 mmu-miR-129-2-3p
mmu-miR-1906 mmu-miR-3083-5p mmu-miR-15b-5p mmu-miR-15a-5p mmu-miR-466j mmu-miR-340-5p mmu-miR-34b-5p mmu-miR-466i-5p mmu-miR-5119 mmu-miR-3085-3p mmu-miR-7b-5p mmu-miR-1968-5p mmu-miR-1907 mmu-miR-216a-5p mmu-let-7b-5p mmu-miR-761
